Compound: acetaldehyde
Species: Homo sapiens
Database: DSigDB
Evidence: PubChem bioassay activity

Targets (3):
- ESR1 (estrogen receptor 1): ER Potency (uM) 1.5456 uM; Potency 1.6061 uM
- AR (androgen receptor): AR Potency (uM) 0.285603 uM; Potency 0.3205 uM; Potency 1.8189 uM
- CYP19A1 (cytochrome P450 family 19 subfamily A member 1): Potency 5.0788 uM
